# PMC4348661-srep08748-s1.pdf-35-ABL2 ABL2

Organism: Homo sapiens
Source: Enrichr library Rummagene kinases
Set type: gene sets mined from supplementary tables of open-access papers
Resource: https://rummagene.com/

Genes (34):
MIGA2, CSE1L, DHRS7B, LHFPL2, NOL8, MCM3AP, ZDHHC12, EDEM3, CPD, CCDC69, PDAP1, DCTN4, LRRC8A, FICD, EPB42, ZMIZ1, IFT54, ZBTB37, NDST1, C1QA, PARP3, MPRIP, NT5M, ASB1, ASCC1,
AGGF1, NLE1, SMG7, NPLOC4, SEMA6D, SNX8, CEP89, TIPE3, CLCN6

Study: PMC4348661
